positive regulation of synaptic vesicle priming
Homo sapiens, Gene Ontology annotations

Any process that increases the frequency, rate or extent of synaptic vesicle priming. Synaptic vesicle priming is the formation of SNARE-containing complexes, bringing synaptic vesicle membrane and plasma membranes into close proximity and thereby facilitating membrane fusion.

Identifier: GO:0010808
Parent terms: is a regulation of synaptic vesicle priming; is a positive regulation of protein-containing complex assembly
Regulates: positively regulates synaptic vesicle priming
Aspect: biological process
Evidence codes: IEA electronic annotation; ISS sequence or structural similarity

Genes annotated directly (2):
- STXBP1 (syntaxin binding protein 1): involved in, IEA
- UNC13B (unc-13 homolog B): involved in, ISS
